Organism: Drosophila melanogaster
Source: FlyBase signaling pathways

Members (7):
dome hop Sarm Stat92E upd1 upd2 upd3

Pathway: Jak-stat signaling pathway core components (JAKSTAT-C)
Identifier: FBgg0000881
Parent terms: subgroup of Jak-stat signaling pathway (JAKSTAT)
